Transcription factor: MSANTD3 (Myb/SANT DNA binding domain containing 3)
Species: Homo sapiens
Database: ChEA3 tissue library, endocrine glands
Content: genes co-expressed with the factor in samples of this tissue

Co-expressed genes (300):
PLK2, MTFR2, SLCO1B3, ABCA12, SNX25P1, RACGAP1, RRAS2, ASAP1, AC125634.1, MGAT5B, FLNA, KIFC1, HKDC1, SH2D5, PABPC1, SKA3, DDX21, IARS1, JPT2, CEP55, CATSPERQ, NRAS, ANKRD33B, KIF14, NUP188,
ANLN, GBX2, CDKN2A, SHCBP1, KIF11, AIDA, IRAK1, NCAPH, CPNE7, ECT2, NOLC1, SACK1D, FJX1, CENPF, RP11-697E2.7, RP11-1166P10.1, SERTAD4, KPNB1, SLCO1B7, IPO9, CDCA4, AC243687.1, SLC7A1, PIP5K1A, NCEH1,
CDCA2, TUBA1C, SMC4, ZIC2, ALPK2, ENO1, AC108463.2, CDC25C, CDCA8, ITGB1, TPX2, PLK4, MCM2, MKI67, RP11-989E6.13, NCAPD2, PKM, IKBIP, SLC7A5, GALNT14, RAD51AP1, NPM1, KIF20B, CLCA3P, RAD54B,
PKN3, HEATR1, IL31RA, TFAM, DEPDC1, BNC1, GNL3LP1, RP11-564D11.3, COTL1, ASPM, FOSL1, ELFN2, CIP2A, TAS2R2, C12orf75, NCAPG, FEN1, UCK2, S100A2, C8orf88, PPRC1, CNIH2, NKX2-5, TRNP1, TCF19,
NYX, RP11-686D22.7, LMNB2, DIAPH3, ARHGAP11A, CCNA2, KIF4A, ALX4, CH17-296N19.1, S100A16, GGH, MYBL2, PAX2, HDGF, MCM4, POLR3G, SLC17A3, CH507-236L23.2, CH507-338C24.2, QSOX2, KIF18B, FANCI, NOC3L, LBR, RFK,
HAVCR1, RP11-381E24.1, VAMP7, BCO1, ARSL, FIGN, TTK, TPT1P5, ZWINT, ZNF488, EPHA2, PTDSS1, FBXO28, WWTR1, ARHGAP23, EIF5A, PIAS3, TFDP1, CENPE, ZIC5, KIRREL1, NLGN1, C18orf54, SET, LY6K,
SMC3, AC013444.1, RP11-96O20.4, PHLDA2, HNF4G, RGS20, ALYREF, CNN2P1, POP1, SLCO1B1, ILDR2, TUBB, MED1, VARS1, SAPCD2, EIF3A, NEK6, IQGAP3, GPR45, CDCA5, NSUN2, TEAD4, UTP20, PRKDC, FOXM1,
EXT1, DHFR, RHBDL3, CARM1, S100A3, ERCC2, MPZL1, NOL6, WNT10B, KRT81, EIF3B, URB2, TM4SF19-DYNLT2B, ACTN1, DNA2, TFAP2A, PHF19, ADAM11, TSR1, HJURP, ACTG1, MCMBP, NIBAN1, SLC1A5, TOP2A,
LAMB3, CUL2, B4GALNT1, RP11-187C18.3, TACC3, LRPPRC, SRPK1, TNFRSF10B, WASHC5, RAB35, IPO4, YBX1, SNX18P7, CSPG5, HNRNPK, UBTD1, WNT5B, RP11-356M20.1, ERCC6L, MYH16, SEPTIN11, UBASH3B, PSMD2, MTHFD2, CSE1L,
HCN2, SPAG5, FLG, ADAMTS3, PLEC, RP11-463D19.2, TAF4, SNX16, SMG5, RFLNB, RAD23B, PAK1IP1, DNMT1, RP13-644M16.5, SLC3A2, TMPO, RP11-805F19.4, TLL2, CERS1, PRPS1P2, UHMK1, TGS1, ARL4C, KIF2C, SLC25A32,
RAVER1, KIF20A, BTBD16, ABCE1, STAC, CTB-60B18.15, NEMP1, NUDCD1, PAK2, DOHH, TOR4A, ARMC1, TAF5, BAIAP2L2, BOP1, ATP6V1H, KIF23, PTBP1, BTG4, KCNMA1, GNRHR2P1, SSR3, DESI2, POLQ, PUF60,
KIF15, INTS8, PLEKHA3P1, DDX18, LOXL2, UCN2, CHAF1A, MAK16, POLD1, S1PR5, RP1-13D10.2, KAAG1, INCENP, MTDH, XPO6, TM4SF18, FIGNL1, PARP1P1, MTFR1, ULBP1, HNF1B, LRRC8E, UGT2B7, MTCL3, SLC20A1
